Organism: Xenopus tropicalis
Source: Alliance of Genome Resources disease annotations
Evidence codes: IEA electronic annotation

Associated genes (1):
- brdt (bromodomain, testis-specific): implicated via orthology, IEA based on BRDT (Hsa)

Disease: spermatogenic failure 21
A male infertility due to acephalic spermatozoa that is characterized by acephalic spermatozoa, reduced sperm number and impaired sperm motility that has material basis in homozygous mutation in the BRDT gene on chromosome 1p22.
Identifier: DOID:0070163
Synonyms: BRDT-RELATED CONDITION; SPGF21
Parent terms: is a autosomal recessive disease; is a male infertility due to acephalic spermatozoa
